# mu-type opioid receptor binding (GO:0031852)

Organism: Homo sapiens
Source: miEAA, GO Annotations indirect mature

microRNAs (64):
hsa-miR-155-5p, hsa-miR-4642, hsa-miR-6838-3p, hsa-miR-6073, hsa-miR-376b-3p, hsa-miR-432-3p, hsa-miR-6755-5p, hsa-miR-4274, hsa-miR-320a-3p, hsa-miR-205-5p, hsa-miR-324-3p, hsa-miR-3665, hsa-miR-4433a-3p, hsa-miR-888-3p, hsa-miR-320b, hsa-miR-18a-5p, hsa-miR-4768-3p, hsa-miR-5706, hsa-miR-93-5p, hsa-miR-3622b-5p, hsa-miR-106b-5p, hsa-miR-1299, hsa-miR-615-3p, hsa-miR-4782-5p, hsa-miR-6771-5p,
hsa-miR-4793-5p, hsa-miR-432-5p, hsa-miR-18b-5p, hsa-miR-6128, hsa-miR-3664-3p, hsa-miR-218-5p, hsa-miR-6786-3p, hsa-miR-199b-3p, hsa-miR-18a-3p, hsa-miR-203a-3p, hsa-miR-1252-3p, hsa-miR-20a-5p, hsa-miR-5196-3p, hsa-miR-125a-3p, hsa-miR-212-5p, hsa-miR-3129-5p, hsa-miR-875-3p, hsa-miR-219b-5p, hsa-miR-4519, hsa-miR-6847-3p, hsa-miR-188-3p, hsa-miR-17-5p, hsa-miR-136-5p, hsa-miR-516b-5p, hsa-miR-4540,
hsa-miR-532-3p, hsa-let-7b-5p, hsa-miR-376a-3p, hsa-miR-3978, hsa-miR-199a-3p, hsa-miR-425-3p, hsa-miR-331-3p, hsa-miR-142-3p, hsa-miR-20b-5p, hsa-miR-377-5p, hsa-miR-6804-5p, hsa-miR-4280, hsa-miR-4735-3p, hsa-miR-519d-3p
